Organism: Homo sapiens
Source: TFLink, small- and large-scale evidence

Targets (1):
- BCAS2 (BCAS2 pre-mRNA processing factor)

Transcription factor: ESRRB (estrogen related receptor beta)
